GO term: steroid 11-beta-monooxygenase activity
Species: Rattus norvegicus
Database: Gene Ontology annotations
Description: Catalysis of the reaction: a steroid + reduced adrenal ferredoxin + O2 = an 11-beta-hydroxysteroid + oxidized adrenal ferredoxin + H2O.
Identifier: GO:0004507
Synonyms: steroid 11-beta-hydroxylase activity
Parent terms: is a steroid hydroxylase activity; is a oxidoreductase activity, acting on paired donors, with incorporation or reduction of molecular oxygen, reduced iron-sulfur protein as one donor, and incorporation of one atom of oxygen
Aspect: molecular function
Evidence codes: IBA biological aspect of ancestor; IDA direct assay; IEA electronic annotation; ISO sequence orthology

Genes annotated directly (4):
- Cyp11b3 (cytochrome P450, family 11, subfamily b, polypeptide 3): enables, IDA PMID:7829497; IEA; ISO
- Cyp11b2l1 (cytochrome P450, family 11, subfamily b, polypeptide 2 like 1): enables, IEA
- Cyp11b1 (cytochrome P450, family 11, subfamily b, polypeptide 1): enables, IDA PMID:16405651; IEA; IBA
- Cyp11b2 (cytochrome P450, family 11, subfamily b, polypeptide 2): enables, IDA PMID:8333830; IEA; IBA; ISO
